Disease: autosomal recessive congenital ichthyosis 11
Species: Drosophila melanogaster
Database: Alliance of Genome Resources disease annotations
Description: An autosomal recessive congenital ichthyosis characterized by ichthyosis, hypotrichosis, photophobia, corneal opacity, pingueculum, blepharitis, marked acanthosis, otrhohyperkeratosis and hyperkeratosis that has material basis in homozygous mutation in the ST14 gene on chromosome 11q24.
Identifier: DOID:0060720
Synonyms: ARCI11; ARIH; autosomal recessive ichthyosis with hypotrichosis; hypotrichosis-congenital ichthyosis syndrome; ichthyosis and follicular atrophoderma with hypotrichosis and hypohidrosis; ichthyosis, follicular atrophoderma, hypotrichosis, and hypohidrosis
Parent terms: is a autosomal recessive congenital ichthyosis; is a hypotrichosis
Evidence codes: IEA electronic annotation

Associated genes (2):
- Np (Notopleural): implicated via orthology, IEA based on ST14 (Hsa)
- Sb (Stubble): implicated via orthology, IEA based on ST14 (Hsa)
